AVAROL
Homo sapiens, Probes & Drugs

Targets (5):
- SOAT2 (sterol O-acyltransferase 2): cellular pActivity 4.83
- CETP (cholesteryl ester transfer protein): biochemical pActivity 4.6
- PTGS2 (prostaglandin-endoperoxide synthase 2): biochemical pActivity 5.64
- SOAT1 (sterol O-acyltransferase 1): cellular pActivity 4.88
- PTPN1 (protein tyrosine phosphatase non-receptor type 1): biochemical pActivity 4.92
